Relations of Homo sapiens COL11A1 in curated interaction databases, through Pathway Commons

COL11A1 interacts with APP (BioGRID) [PMID 19542224]; BRCA2 (BioGRID) [PMID 27433848]; CLPP (BioGRID) [PMID 31536960]; CTBP1 (IntAct) [PMID 31041561]; DDR1 (HPRD) [PMID 9659900]; FBXL19 (BioGRID) [PMID 22660580]; H2BC20P (IntAct/BioGRID) [PMID 30021884]; HDLBP (BioGRID) [PMID 36244648]; ITGAV (BioGRID) [PMID 19542224]; ME2 (BioGRID) [PMID 31536960]; PAICS (BioGRID) [PMID 31536960]; PDE2A (BioGRID) [PMID 33087821]; PRNP (BioGRID) [PMID 36543142]; PYCR1 (BioGRID) [PMID 31536960]; PYCR2 (BioGRID) [PMID 31536960]; RAF1 (BioGRID) [PMID 36244648]; SOX2 (BioGRID) [PMID 34732716]; SPARC (BioGRID) [PMID 19542224]; TGM2 (BioGRID) [PMID 19542224]; THBS1 (BioGRID) [PMID 19542224].
COL11A1 is in a complex with COL11A2 (IntAct) [PMID 1916105, 14681455, 17876790]; COL2A1 (IntAct) [PMID 1916105, 14681455, 17876790]; COL5A1 (IntAct) [PMID 1916105, 14681455, 17876790]; COL5A2 (IntAct) [PMID 1916105, 14681455, 17876790].